# ATF6 (activating transcription factor 6)

Organism: Homo sapiens
Source: ChEA3 tissue library, lung
Content: genes co-expressed with the factor in samples of this tissue

Co-expressed genes (300):
COPA, TTC17, NKAIN3, MFAP3, UBR1, PIBF1, EDEM3, COG5, SNRPGP18, PREPL, GDAP2, SPMAP2L, ZNF407, KLF14, DCAF10, COP1, CEP350, SLC30A7, MKLN1, SLC41A2, UVRAG, RANBP2, UGGT1, TMEM217, ZNF254,
TMEM41B, EXOC4, ZNF451, AC069213.4, TTC21B, IMMP1LP1, LTN1, NOCT, TAF13, RAB3GAP2, IQGAP1, CDC42P5, RPS6KC1, DNAJC3, RP11-41L14.1, TFAP2C, RP4-591B8.2, RP5-874C20.8, HSP90B1, CTD-2015B23.2, RP1-180M12.1, WDR36, RBM15, CIAO2AP1, RP3-508D13.1,
SRBD1, JMJD1C, TMEM39A, AC006026.1, VSIG8, AC008264.4, RP3-425C14.7, NIPA2P5, RP11-347H15.1, PRR32, RP11-58H15.3, RANP7, PCMTD1P1, RP5-1033K19.2, RP4-800G7.3, RP11-218E15.1, RP11-511B23.4, ITPR2, OR5AN1, RP11-285A15.1, MTCO1P43, RP11-421N10.1, DPRXP7, AF131216.1, OR5D18,
OR8S21P, AC132479.4, TOMM22P5, OR4A44P, ASH1L, PTER, ZNF736P8Y, RP11-281O15.2, MTATP6P14, ZNF627, TBC1D3P4, RP11-707M1.7, AC083760.1, AC009237.5, MTND2P7, OR8H3, RP11-136I13.2, NDUFB2P1, RNF169, H1-8, SEMA3C, CASP1P1, TAAR4P, FAM90A16, RP11-485B17.10,
TUT7, RP11-321E2.7, RPS28P1, KRTAP19-11P, DHDDS, BRK1P2, TCEA1P1, USP9YP35, CRYGGP, POLR3KP1, RPL37P21, RP13-577H12.3, CDRT15P10, RP11-346K17.3, RP11-332E19.1, OR7E145P, DPPA5P2, CTC-451A6.5, RGPD8, RFPL4AP7, RPL30P9, RP11-528A4.3, SRGAP2B, SSX9P, WDR70,
TGIF2LY, RP11-684B20.1, OR10Q2P, EXOC6B, OR5J2, AC023271.1, CEACAMP4, CTC-436K13.4, CDC73, KRTAP19-8, SFPQP1, RAF1P1, DEFB121, RP1-95L4.2, GOLGB1, GFPT1, ATRX, HNRNPA3P13, RP11-467J12.3, CTC-320C6.1, RP11-986E7.2, H2BC13, RNGTT, SLC4A7, CCNG2P1,
UBE2WP1, LMBRD2, OR1F12P, USP9YP14, OR10A5, RPUSD4, CTD-2183H9.7, OR2H4P, RP5-1108M17.5, RP11-747I9.1, WASHC4, IFT80, RP11-504E21.1, PDK1, LYPLA2P3, RP4-700A9.1, MTND4P3, KRTAP10-11, NUFIP2, RPL30P3, OR8B9P, AC062016.1, CNOT4, MARCHF7, RP11-209D20.2,
OR5D3, UBE4A, AC011515.2, SKIDA1, RPS17P15, CTC-394G3.2, RPL36AP33, OR4A21P, HTATSF1P1, ZBTB20, KRTAP4-3, PHOSPHO2, OR5AC2, AFF4, OR10AE3P, H3C8, RP11-561N12.8, RP11-323C15.1, HAPLN2, RP11-578F21.2, RP11-15D14.1, RP1-92C4.1, PGAM1P1, PGCKA1, TRIM53CP,
PRAMEF11, ZNF460, SCAF8, CDY3P, SLC35F5, RBMY1A3P, USPL1, RP11-119H12.1, IFNA21, LYPD4, GPHN, MED15P5, CCNJP1, BTAF1, ATR, TBC1D5, PPP1R10, LEKR1, PARP4, RP11-474G23.1, RP13-619I2.2, RP11-144M17.1, ZBTB41, GDNF, RP11-109L13.5,
RICTOR, NUP98, RP11-294C11.10, ENO1P3, MAP4K3, RP11-49P4.7, RMND1, HMGB1P30, OR6Y1, H2BC4, AC005307.3, PRAMEF2, SP3, LMBR1, AC016908.1, RPL7P28, OR4C4P, RP11-113D19.9, RBMY2TP, RP11-349G13.3, OR7C1, TUBB8P5, COPS8P3, OR7E106P, FBXO21,
ACOX1, H2BC7, RP11-46D6.4, H2AC11, CAPN7, PITX3, EVC2, RP11-126D17.1, FAF1, UTS2, FNDC3B, NACAP5, RP3-378P9.2, SON, TMEM33, RP11-119H12.4, RP13-313G19.2, KRTAP10-10, UNCX, LRP6, PPY2P, TMEM167AP1, SEL1L3, RP11-458F8.1, UBR3,
H4C3, CALR3, KHDC4, CEP70, MYF6, PHB1P18, TTC39C, RP11-74D3.2, NCSTN, OR51F1, RB1CC1, DIAPH2, ARHGEF12, KATNBL1P1, BLTP1, ZNF770, EIF2AK3, MIA2, UBE2D3P1, POMK, TNRC6B, TP53AIP1, BROX, AC012314.19, MTND2P13
